GOBP_POSITIVE_REGULATION_OF_PROTEIN_DEUBIQUITINATION
Mus musculus, MSigDB 2026.2.Mm, GO biological process

positive regulation of protein deubiquitination

Exact source: GO:1903003

Members (6):
Fam170a, Nop53, Tank, Tnip1, Vcp, Zc3h12a
